# spermatogenic failure 102

Organism: Xenopus tropicalis
Source: Alliance of Genome Resources disease annotations
Evidence codes: IEA electronic annotation

A spermatogenic failure characterized by male infertility due to oligoasthenoteratozoospermia with sperm in reduced concentration that are immotile due to multiple morphologic abnormalities of the flagella, including absent, short, coiled, and irregular-caliber flagella that has material basis in homozygous mutation in the CFAP206 gene on chromosome 6q15.

Associated genes (1):
- cfap206 (cilia and flagella associated protein 206): implicated via orthology, IEA based on CFAP206 (Hsa)

Identifier: DOID:0070731
Synonyms: SPGF102
Parent terms: is a autosomal recessive disease; is a spermatogenic failure
